GO term: ribonuclease P complex
Species: Sus scrofa
Database: Gene Ontology annotations
Description: A ribonucleoprotein complex that catalyzes cleavage of the leader sequence of precursor tRNAs (pre-tRNAs), generating the mature 5' end of tRNAs.
Identifier: GO:0030677
Synonyms: RNase P complex
Parent terms: is a endoribonuclease complex; is a ribonucleoprotein complex
Child terms with annotated genes: mitochondrial ribonuclease P complex (3); multimeric ribonuclease P complex (8)
Aspect: cellular component
Evidence codes: IBA biological aspect of ancestor; IEA electronic annotation

Genes annotated directly (1):
- POP4 (POP4 homolog, ribonuclease P/MRP subunit): part of, IEA; IBA

Genes annotated directly: part of, IEA (5):
POP5, RPP40, Sus scrofa (pig) Nuclear RNase P (ENSSSCG00000020439.2), Sus scrofa (pig) Nuclear RNase P (ENSSSCG00000021726.3), Sus scrofa (pig) Nuclear RNase P (multiple genes)

Complexes and other annotated entities (32):
- lncRNA (ENSSSCG00000030338.2): part of, IEA
- Nuclear RNase P (ENSSSCG00005023412.1, ENSSSCG00045018382.1): part of, IEA
- Nuclear RNase P (ENSSSCG00005024965.1, ENSSSCG00040020293.1, ENSSSCG00060032227.1): part of, IEA
- Nuclear RNase P (ENSSSCG00015043411.1): part of, IEA
- Nuclear RNase P (ENSSSCG00015048556.1): part of, IEA
- Nuclear RNase P (ENSSSCG00015063838.1, ENSSSCG00050053810.1): part of, IEA
- Nuclear RNase P (ENSSSCG00015068518.1): part of, IEA
- Nuclear RNase P (ENSSSCG00015078781.1): part of, IEA
- Nuclear RNase P (ENSSSCG00025026188.1): part of, IEA
- Nuclear RNase P (ENSSSCG00025071082.1, ENSSSCG00065064803.1): part of, IEA
- Nuclear RNase P (ENSSSCG00030003151.1): part of, IEA
- Nuclear RNase P (ENSSSCG00030039491.1): part of, IEA
- Nuclear RNase P (ENSSSCG00030049149.1): part of, IEA
- Nuclear RNase P (ENSSSCG00030050093.1): part of, IEA
- Nuclear RNase P (ENSSSCG00030062423.1): part of, IEA
- Nuclear RNase P (ENSSSCG00035002814.1): part of, IEA
- Nuclear RNase P (ENSSSCG00035020601.1): part of, IEA
- Nuclear RNase P (ENSSSCG00035070168.1): part of, IEA
- Nuclear RNase P (ENSSSCG00040046147.1, ENSSSCG00050064325.1): part of, IEA
- Nuclear RNase P (ENSSSCG00040052358.1, ENSSSCG00070019440.1): part of, IEA
- Nuclear RNase P (ENSSSCG00040075037.1): part of, IEA
- Nuclear RNase P (ENSSSCG00045005852.1, ENSSSCG00070019568.1): part of, IEA
- Nuclear RNase P (ENSSSCG00050002271.1): part of, IEA
- Nuclear RNase P (ENSSSCG00055000026.1): part of, IEA
- Nuclear RNase P (ENSSSCG00055019869.1): part of, IEA
- Nuclear RNase P (ENSSSCG00060009972.1): part of, IEA
- Nuclear RNase P (ENSSSCG00060018457.1): part of, IEA
- Nuclear RNase P (ENSSSCG00060030980.1): part of, IEA
- Nuclear RNase P (ENSSSCG00060070752.1): part of, IEA
- Nuclear RNase P (ENSSSCG00065031765.1): part of, IEA
- Nuclear RNase P (ENSSSCG00070024294.1): part of, IEA
- Nuclear RNase P (multiple genes): part of, IEA

Further genes annotated to more specific terms (9):
HSD17B10, RPP38, PRORP, POP1, RPP30, RPP25, TRMT10C, POP7, RPP21
